Organism: Homo sapiens
Source: miEAA, GO Annotations indirect mature

microRNAs (9):
- hsa-miR-425-5p
- hsa-miR-1260b
- hsa-miR-183-5p
- hsa-miR-136-5p
- hsa-miR-26a-5p
- hsa-miR-98-5p
- hsa-miR-26b-5p
- hsa-miR-221-3p
- hsa-miR-615-3p

microRNA set: hydroxylysine biosynthetic process (GO:0046947)
